Organism: Homo sapiens
Source: RegNetwork

Targets (2):
DEFB4A, NFKB1

Regulator: NFKBIZ (NFKB inhibitor zeta)
